Phenotype: Refractory status epilepticus
Species: Homo sapiens
Database: Human Phenotype Ontology gene annotations
Description: Refractory status epilepticus is defined as status epilepticus continuing despite two appropriately selected and dosed antiepileptic drugs, including a benzodiazepine.
Identifier: HP:0032867
Parent terms: is a Status epilepticus

Genes with this phenotype in their diseases (3):
- ATP1A2 (ATPase Na+/K+ transporting subunit alpha 2): developmental and epileptic encephalopathy 98 (OMIM:619605, 2/6)
- DNM1L (dynamin 1L): encephalopathy, lethal, due to defective mitochondrial peroxisomal fission 1 (OMIM:614388, 1/1)
- ATP5PO (ATP synthase peripheral stalk subunit OSCP): mitochondrial complex V (ATP synthase) deficiency, nuclear type 7 (OMIM:620359, 1/1)
